Organism: Bos taurus
Source: Gene Ontology annotations
Aspect: molecular function
Evidence codes: IEA electronic annotation

Genes annotated directly (2):
- AVP (arginine vasopressin): enables, IEA
- OXT (oxytocin/neurophysin I prepropeptide): enables, IEA

GO term: neurohypophyseal hormone activity
The action characteristic of a neurohypophyseal hormone, any of a family of structurally and functionally related nonapeptides that are synthesized as part of a larger precursor molecule comprising a signal peptide, the nonapeptide hormone, and a neurophysin.
Identifier: GO:0005185
Synonyms: neurohypophysial hormone activity
Parent terms: is a neuropeptide hormone activity
